GO term: cellular response to amino acid stimulus
Species: Arabidopsis thaliana
Database: Gene Ontology annotations
Description: Any process that results in a change in state or activity of a cell (in terms of movement, secretion, enzyme production, gene expression, etc.) as a result of an amino acid stimulus. An amino acid is a carboxylic acids containing one or more amino groups.
Identifier: GO:0071230
Synonyms: cellular response to amino acid
Parent terms: is a response to amino acid; is a cellular response to acid chemical
Aspect: biological process
Evidence codes: IBA biological aspect of ancestor; IMP mutant phenotype; ISS sequence or structural similarity

Genes annotated directly (4):
- RAPTOR2 (regulatory-associated protein of TOR 2 (RAPTOR2)): involved in, IBA
- GLR3.4 (glutamate receptor 3.4): involved in, IMP PMID:18162597
- GLR3.3 (glutamate receptor 3.3): involved in, IMP PMID:18162597
- RAPTOR1 (Regulatory-associated protein of TOR 1): involved in, IBA

Genes annotated directly: involved in, ISS (18):
- ATGLR1.2 (Glutamate receptor family protein)
- GLR1.1 (glutamate receptor 1.1)
- GLR1.3 (glutamate receptor 1.3)
- GLR1.4 (glutamate receptor 1.4)
- GLR2 (glutamate receptor 2)
- GLR2.1 (glutamate receptor 2.1)
- GLR2.2 (glutamate receptor 2.2)
- GLR2.3 (glutamate receptor 2.3)
- GLR2.4 (glutamate receptor 2.4)
- GLR2.5 (glutamate receptor 2.5)
- GLR2.6 (glutamate receptor 2.6)
- GLR2.7 (glutamate receptor 2.7)
- GLR2.8 (glutamate receptor 2.8)
- GLR2.9 (glutamate receptor 2.9)
- GLR3.5 (glutamate receptor 3.5)
- GLR3.6 (glutamate receptor 3.6)
- GLR5 (glutamate receptor 5)
- GLUR2 (glutamate receptor 2)
